Organism: Canis lupus familiaris
Source: Gene Ontology annotations
Aspect: molecular function
Evidence codes: IBA biological aspect of ancestor

Genes annotated directly (2):
- LOC119874618 (aldo-keto reductase family 1 member D1): enables, IBA
- AKR1C3 (aldo-keto reductase family 1, member C3 (3-alpha hydroxysteroid dehydrogenase, type II)): enables, IBA

GO term: ketosteroid monooxygenase activity
Catalysis of the reaction: O2 + NADPH + progesterone = H2O + NADP+ + testosterone acetate.
Identifier: GO:0047086
Parent terms: is a oxidoreductase activity, acting on paired donors, with incorporation or reduction of molecular oxygen, NAD(P)H as one donor, and incorporation of one atom of oxygen
